AV node cell to bundle of His cell communication by electrical coupling (GO:0086053)
Homo sapiens, miEAA, GO Annotations indirect mature

microRNAs (172):
hsa-miR-1228-3p, hsa-miR-1236-3p, hsa-miR-1262, hsa-miR-1273c, hsa-miR-1285-3p, hsa-miR-1307-3p, hsa-miR-1343-3p, hsa-miR-138-2-3p, hsa-miR-150-5p, hsa-miR-181a-2-3p, hsa-miR-193b-5p, hsa-miR-1972, hsa-miR-1976, hsa-miR-214-5p, hsa-miR-2355-5p, hsa-miR-23a-5p, hsa-miR-23b-5p, hsa-miR-24-3p, hsa-miR-25-5p, hsa-miR-2681-5p, hsa-miR-26b-3p, hsa-miR-26b-5p, hsa-miR-3065-3p, hsa-miR-3065-5p, hsa-miR-3122,
hsa-miR-3182, hsa-miR-3187-5p, hsa-miR-34b-3p, hsa-miR-3609, hsa-miR-3613-3p, hsa-miR-3652, hsa-miR-3692-3p, hsa-miR-371a-5p, hsa-miR-371b-5p, hsa-miR-372-5p, hsa-miR-373-5p, hsa-miR-377-5p, hsa-miR-382-3p, hsa-miR-383-3p, hsa-miR-3913-5p, hsa-miR-411-5p, hsa-miR-421, hsa-miR-4279, hsa-miR-4284, hsa-miR-4287, hsa-miR-4293, hsa-miR-4427, hsa-miR-4430, hsa-miR-4436b-5p, hsa-miR-4469,
hsa-miR-4474-3p, hsa-miR-4505, hsa-miR-450a-1-3p, hsa-miR-4537, hsa-miR-455-3p, hsa-miR-4632-3p, hsa-miR-4633-5p, hsa-miR-4638-5p, hsa-miR-4639-3p, hsa-miR-4668-5p, hsa-miR-4680-3p, hsa-miR-4685-3p, hsa-miR-4690-5p, hsa-miR-4695-5p, hsa-miR-4701-3p, hsa-miR-4713-5p, hsa-miR-4714-3p, hsa-miR-4722-3p, hsa-miR-4722-5p, hsa-miR-4738-3p, hsa-miR-4747-5p, hsa-miR-4755-3p, hsa-miR-4762-5p, hsa-miR-4768-3p, hsa-miR-4772-3p,
hsa-miR-4793-3p, hsa-miR-4796-3p, hsa-miR-498-5p, hsa-miR-5001-3p, hsa-miR-5009-3p, hsa-miR-505-3p, hsa-miR-508-5p, hsa-miR-5089-5p, hsa-miR-510-3p, hsa-miR-512-3p, hsa-miR-513c-5p, hsa-miR-514b-5p, hsa-miR-5187-3p, hsa-miR-5189-5p, hsa-miR-5196-5p, hsa-miR-520d-5p, hsa-miR-524-5p, hsa-miR-532-5p, hsa-miR-548a-3p, hsa-miR-548ae-3p, hsa-miR-548ah-3p, hsa-miR-548ah-5p, hsa-miR-548aj-3p, hsa-miR-548am-3p, hsa-miR-548aq-3p,
hsa-miR-548ar-3p, hsa-miR-548az-3p, hsa-miR-548e-3p, hsa-miR-548f-3p, hsa-miR-548j-3p, hsa-miR-548x-3p, hsa-miR-552-3p, hsa-miR-5571-5p, hsa-miR-5582-3p, hsa-miR-5589-5p, hsa-miR-562, hsa-miR-5697, hsa-miR-5708, hsa-miR-5787, hsa-miR-580-5p, hsa-miR-605-5p, hsa-miR-6086, hsa-miR-612, hsa-miR-616-5p, hsa-miR-619-5p, hsa-miR-629-3p, hsa-miR-630, hsa-miR-6499-3p, hsa-miR-6506-5p, hsa-miR-6509-3p,
hsa-miR-6512-3p, hsa-miR-6513-5p, hsa-miR-6514-3p, hsa-miR-6516-5p, hsa-miR-654-3p, hsa-miR-658, hsa-miR-660-3p, hsa-miR-665, hsa-miR-671-3p, hsa-miR-6720-5p, hsa-miR-6727-3p, hsa-miR-6732-5p, hsa-miR-6736-5p, hsa-miR-6741-3p, hsa-miR-6742-3p, hsa-miR-6747-3p, hsa-miR-6758-5p, hsa-miR-6760-5p, hsa-miR-6776-5p, hsa-miR-6777-3p, hsa-miR-6778-3p, hsa-miR-6783-3p, hsa-miR-6791-3p, hsa-miR-6811-3p, hsa-miR-6814-5p,
hsa-miR-6829-3p, hsa-miR-6832-5p, hsa-miR-6836-3p, hsa-miR-6840-3p, hsa-miR-6842-3p, hsa-miR-6852-5p, hsa-miR-6856-5p, hsa-miR-6860, hsa-miR-6867-3p, hsa-miR-6890-3p, hsa-miR-7-5p, hsa-miR-7113-3p, hsa-miR-7153-3p, hsa-miR-7159-5p, hsa-miR-766-3p, hsa-miR-7703, hsa-miR-7977, hsa-miR-877-3p, hsa-miR-887-5p, hsa-miR-889-5p, hsa-miR-939-3p, hsa-miR-942-5p
